# Light zone cell, Palatine tonsil, Lymphoma

Organism: Homo sapiens
Source: CellMarker 2.0
Tissue: Palatine tonsil
Condition: Lymphoma

Marker genes (1):
- CD83 (CD83 molecule): experiment (PMID 32603407)

Papers: Single-cell analysis of germinal-center B cells informs on lymphoma cell of origin and outcome. The Journal of experimental medicine 2020 (PMID 32603407)
